# captopril

Organism: Homo sapiens
Source: DSigDB
Evidence: text mining of abstracts

Genes named with it (27):
- AGTR1 (angiotensin II receptor type 1): PMID 23847952, 23792575, 20380732, 21175344, 24184594, 22994939
- MMP9 (matrix metallopeptidase 9): PMID 23110972, 23110972, 19945447, 22564423, 20823567, 24033225
- AGT (angiotensinogen): PMID 20116413, 21106034, 22371796, 21690200, 21213543, 23435971
- ALB (albumin): PMID 22416803, 22138658, 23771663, 23543572, 20533867, 20822587
- LDHA (lactate dehydrogenase A): PMID 19830688, 21803115, 20846310, 22429817, 24695967, 20739164
- KNG1 (kininogen 1): PMID 21185808, 20116351, 22032921, 21835190, 21658308, 21658308
- PPARG (peroxisome proliferator activated receptor gamma): PMID 23847952, 21703011, 24917138, 22188725, 23313950
- IL10 (interleukin 10): PMID 19854435, 21189448, 21680852, 20462420, 20964644, 21979391
- LNPEP (leucyl and cystinyl aminopeptidase): PMID 20035777, 22913569, 21177195, 22203440, 20739164, 21803064
- DIANPH: PMID 20830509, 23771663, 22114203, 23761674, 22997257, 23077081
- DECR1 (2,4-dienoyl-CoA reductase 1): PMID 23816524, 22580236, 20651822, 20462420, 21906672, 23587884
- BEST1 (bestrophin 1): PMID 22283775, 23651962, 21175344, 21902446, 21416061, 23279674
- AKR1B1 (aldo-keto reductase family 1 member B): PMID 23895153, 21454043, 20817083, 22138658, 21803115
- AURKB (aurora kinase B): PMID 21423294, 21651905, 21709626, 20847038, 20189644, 24138103
- ANG (angiogenin): PMID 20035777, 20861465, 21632844, 24005249, 23114965, 23792575
- INS (insulin): PMID 23424237, 22117100, 20678234, 23761674, 21326955, 21635764
- IL6 (interleukin 6): PMID 21823430, 20881240, 23790502, 23790502, 21069571, 20462420
- VEGFA (vascular endothelial growth factor A): PMID 22888345, 22443474, 22553681, 19765632, 21699905
- SLC7A1 (solute carrier family 7 member 1): PMID 21823461, 19830688, 21642070, 22117100, 22029532, 20739164
- ACE (angiotensin I converting enzyme): PMID 23993489, 21837985, 23756977, 20116413, 21971632, 20509692
- BCL2 (BCL2 apoptosis regulator): PMID 24071700, 24175564, 21803115, 22000973, 22429817, 23185766
- EDN1 (endothelin 1): PMID 22419466, 23397730, 20516397, 23406857, 22580236, 22580236
- MMP2 (matrix metallopeptidase 2): PMID 20184869, 23013132, 23013132, 22553681, 22553681, 22564423
- ACE2 (angiotensin converting enzyme 2): PMID 21351633, 21066891, 24184594, 22580236, 23298658, 23761674
- NR3C2 (nuclear receptor subfamily 3 group C member 2): PMID 24066305, 19930429, 21424323, 24191286, 22337911
- MXD3 (MAX dimerization protein 3): PMID 22027447, 22693908, 21409682, 24695967, 21152098
- TNF (tumor necrosis factor): PMID 20823804, 20651817, 20651817, 20820840, 20199178, 21189448
